eye disc dorsal compartment
Drosophila melanogaster, Alliance of Genome Resources curated wild-type expression

The dorsal compartment of the eye disc.

Identifier: FBbt:00111558
Parent terms: is a imaginal disc dorsal compartment; part of eye disc

Genes expressed here (1):
- mirr (mirror): (second instar larval stage, in situ reporter) PMID:19882738; (early third instar larval stage, in situ reporter) PMID:19882738; 1 more
